# schizoaffective disorder

Organism: Caenorhabditis elegans
Source: Alliance of Genome Resources disease annotations
Evidence codes: IEA electronic annotation

A psychotic disorder that is characterized by recurring episodes of mood fluctuations and a loss of contact with reality.

Associated genes (3):
- glr-3 (Glutamate receptor ionotropic, kainate glr-3): implicated via orthology, IEA based on Gria1 (Mmu)
- glr-2 (Glutamate receptor 2): implicated via orthology, IEA based on Gria1 (Mmu)
- glr-1 (Glutamate receptor 1): implicated via orthology, IEA based on Gria1 (Mmu)

Identifier: DOID:5418
Synonyms: schizoaffective disorders
Parent terms: is a psychotic disorder; is a Psychotic Affective Disorders
